NEODYMIUM
Homo sapiens, DSigDB

Evidence: text mining of abstracts

Genes named with it (2):
- PR@: PMID 21330538, 19946904, 21935549, 22066577, 20535413
- PCOS1 (polycystic ovary syndrome 1): PMID 21420600, 21596248, 22869233, 19265866, 23608567, 23499068
